Disease: 2,4-Dienoyl-CoA Reductase Deficiency
Species: Homo sapiens
Database: Rat Genome Database disease ontology annotations
Identifier: DOID:9005948
Synonyms: DECRD; NADK2-RELATED DISORDER; PROGRESSIVE ENCEPHALOPATHY WITH LEUKODYSTROPHY DUE TO DECR DEFICIENCY
Parent terms: is a lipid metabolism disorder
Evidence codes: EXP inferred from experiment; IAGP association of genotype and phenotype

Genes annotated directly (2):
- DECR1 (2,4-dienoyl-CoA reductase 1): EXP from CTD PMID:25526675; IAGP from ClinVar PMID:25741868; IAGP from ClinVar PMID:28492532
- NADK2 (NAD kinase 2, mitochondrial): EXP from CTD; IAGP from ClinVar; IAGP from OMIM; 3 more
